GO term: D-amino acid catabolic process
Species: Arabidopsis thaliana
Database: Gene Ontology annotations
Description: The chemical reactions and pathways resulting in the breakdown of D-amino acids, the D-enantiomers of amino acids.
Identifier: GO:0019478
Synonyms: D-amino acid breakdown; D-amino acid catabolism; D-amino acid degradation
Parent terms: is a amino acid catabolic process; is a non-proteinogenic amino acid catabolic process
Aspect: biological process
Evidence codes: IEA electronic annotation

Genes annotated directly (1):
- GEK1 (D-aminoacyl-tRNA deacylase): involved in, IEA
